ZMIZ1 (part 3 of 4)
Homo sapiens, Harmonizome dataset ENCODE Transcription Factor Targets

zinc finger, MIZ-type containing 1. This gene encodes a member of the PIAS (protein inhibitor of activated STAT) family of proteins. The encoded protein regulates the activity of various transcription factors, including the androgen receptor, Smad3/4, and p53. The encoded protein may also play a role in sumoylation. A translocation between this locus on chromosome 10 and the protein tyrosine kinase ABL1 locus on chromosome 9 has been associated with acute lymphoblastic leukemia. [provided by RefSeq, Mar 2010] (NCBI Entrez Gene Database, 57178)

Link: http://www.ncbi.nlm.nih.gov/gene/57178
Set type: transcription factor
Association: target gene-transcription factor associations by binding of transcription factor near transcription start site of gene
Measurement: transcription factor DNA-binding by ChIP-seq

Genes, continued:
DMWD, AHSA2P, LEO1, MIR1207, SLC6A9, LOC148709, DPM3, CYP11A1, HSD17B4, ARHGAP21, HERC2, FLII, PLPPR2, TMX1, SMIM7, MIR718, POLG, MAVS, CLASP2, PSKH1, CPSF2, KLHDC3, NDUFS8, BIN3, SLC10A7,
DOK1, RBX1, ENDOG, LMAN2L, ARHGEF2, NELFCD, SHOC2, GPI, PPA2, DAD1, CMAS, PPP1R3D, MAN2B2, BCCIP, PLXNB2, SNRPB, SERTAD3, LINC01621, EID2B, CHERP, SLC35E4, RPL26L1, CPT1A, PPM1H, POLR2M,
HCG18, ALKBH6, RANGAP1, HTR1A, AVPR2, STAG3L4, FDX2, SNORA61, YJU2, IFIT3, PLBD1, AP4M1, ELN, CRIP1, SLC25A21, ADAM10, PTEN, FKTN, OGDH, MTA1, BCAT1, HEMK2, SMIM11, GALNT4, PPARD,
TRAIP, CKLF-CMTM1, CFAP206, SAT2, METTL6, DLX3, EMSY, TBC1D19, KCNK15, NRAS, TRAF2, NINJ1, RPA3, POLD4, OAF, ATP1A1, CLCN3, ZSWIM9, PDLIM2, NDUFV3, PTTG1IP, SNRNP40, GXYLT1, TMEM9B, LYPLAL1,
HDHD2, HOXB13, IRF9, SUGP2, HDHD5-AS1, BAZ1B, NOLC1, H3-3A, KISS1R, B9D1, MIR1284, DTX3, IFT38, ATP6V1A, PWWP2A, KCMF1, BCDIN3D, FBXO45, P3H1, CITED4, CTSS, ALKBH8, LATS1, NFYC, AGO1,
ABCD1, CLPTM1, CLASRP, HMCES, METTL22, SMYD5, MIR4434, ERCC6, GMEB1, RPS14, MXD1, CPD, NR1H2, TFRC, PYGM, PDCD4, PDIK1L, CNPY2, ACVR1B, C18ORF21, PTPRVP, MRPL4, GATAD1, ERCC2, AOPEP,
PRIM2, HPGD, CPLANE1, SLC71A1, BAG5, CTH, TEFM, BLZF1, CMTM8, HIF1AN, POLR3D, PACRGL, KRTAP3-3, SMC3, DSTN, HECTD1, PRSS30P, TMEM60, SLC35F6, SDC4, TMED9, SAT1, PNPLA4, IFT81, LOC100288069,
CYP2U1, TRAPPC3, RABL2A, CTDSP2, NMU, NPL, MIR10B, ATOSB, ERMARD, ECE1, RLIG1, FTCD, SNORD35A, MAP3K12, ABHD6, RIOK3, NUDT7, RWDD1, HSD17B8, ANO8, CPED1, ARSG, DHTKD1, ST7L, ENDOD1,
CCDC87, KLF3, SNORD91A, GBP4, MIR5100, AKR1B10, PNPT1, GLIPR1, LIMA1, SANBR, H1-3, LCAT, FAM234A, IFNGR2, CASP2, PTER, GEM, KCTD20, MIR29A, AQP10, LOC339807, H2BP2, PAX6-AS1, KCNC3, GPR137C,
TNFRSF19, CCDC80, MAGT1, MIR4256, ORC3, IMPA2, MYO9A, ARHGAP5, MIR1238, CEP57L1, RTF1, H2BC15, GULP1, CCDC51, TNPO1, STXBP6, TMEM37, LRRC8B, DIP2B, SLC71A3P, LMTK2, DDX11, RNF19B, ITM2C, RBPJL,
CAMK2N2, LANCL1, POGLUT1, CNIH1, CXCR4, MYNN, PMF1, PTPRA, OAS3, CNPY1, SLC10A4, CYB5R1, RPRD2, PDXK, CATIP, PCMT1, POMK, AZIN1, DNMT1, CRISPLD2, KDM5C, ARAP3, ABCA11P, STX3, MAGEB2,
MGAT2, GNG8, FOXO1, MAP3K1, SYNGR1, SNRNP200, EXOSC1, SOS2, TOMM20, FAM107B, SLC25A10, NDUFS2, SYCE2, SGO2, TBC1D15, STK17B, CBX7, EXOC7, PIK3CD, AZI2, OSCP1, NME2, FBXO34, PSMB3, PLOD1,
KIF18B, ATXN7L3B, SYNE2, MIR20A, GOLGA3, AP2M1, RAB36, STAT2, EAF1, TFDP1, EGR3, CNNM2, EPB42, PLEKHG3, TBCC, CLCN4, C1orf198, SNAI3, TOB2P1, HBB, ACBD6, SNX5, TCF25, FZD7, PTPN2,
MYCN, INCA1, BLOC1S1, SLCO3A1, ARFIP2, CBX5, MRPS2, STK38L, PHLDA2, SESN3, SLFNL1, VPS35L, CEPT1, CD151, ATP13A1, MIR1281, TFPT, CLASP1, OTUD3, POLE4, IARS2, EIF4G3, CENPC, CFAP20DC, SNORD29,
CD68, MYL12B, CLN5, HP1BP3, OTULINL, SLC35E1, SMIM3, HSD17B7, HMGB1, MIR320A, INAFM1, NLRC5, PPIE, RIMKLA, PPP1R13L, RNF125, FBL, CAND2, COL26A1, SMARCD1, PGAM2, NOTUM, LOC399815, MMP15, HNRNPH3,
NAPB, MIR210, CHKB, AGPAT2, H2AC25, SNORA14B, AKAP7, PRELID2, TBC1D14, NUP210, ATM, MST1, H2BC12, DDX20, APPBP2, SETD2, EXOC3-AS1, C12orf57, FCHSD1, PRPSAP1, MIR1908, STK24, CRIP3, KPNA4, HPS5,
MRPL12, GLIS2, CSE1L, DGKQ, LOXL3, FLJ36777, RANBP9, ST3GAL6, PIAS2, LCTL, TMEM259, DUSP13B, EIF2AK3, DAPK3, NAT10, KRTCAP3, TCF7L2, SNX19, PRPF6, ADNP, LOC730101, TMEM39B, SLC16A10, KLHL10, PAQR8,
MIR4659A, SLC66A3, SNHG12, PRDX4, BCAP31, SGIP1, STAT1, NQO2, TNFSF15, MARK3, TMEM69, LOC728743, GGA3, PDXP, GLI4, MIR219A1, MIR4690, BAIAP2, RIC1, CD55, CENPP, MIR3652, TP53I13, CASP10, ARID4B,
CGRRF1, DOCK2, TMEM147, NDFIP2, STK11, ANXA5, DNAJC27-AS1, BAG4, LRCH4, KIF20A, DAP, DCBLD1, ANAPC1, SKI, HEG1, NARS1, MIRLET7E, DDX10, CHGB, MIR4443, LRPPRC, COMMD3-BMI1, GLUD2, PDP1, C8orf76,
TANGO2, KBTBD6, ROM1, AKR1B1, MYO1C, NAAA, TOM1L1, PER3, KIF20B, PCK1, OSBPL1A, KIN, ATXN1L, TMEM167A, OLFML3, ADAMTSL2, RAP2C, SDHAF2, PACS2, ARAF, TAGLN, TIPRL, PEX11B, DNALI1, SP8,
PKDCC, CCDC107, HIGD2A, EXT2, ARRDC1, BCAS3, TBC1D17, PPP6R3, PSMA4, C16orf95, ISOC2, NCSTN, RTP3, SMC1A, SYVN1, HEATR1, GCC1, LARS2, FSAF1, PIERCE1, MPEG1, THAP8, GPATCH2L, PRR5, DCAF13,
ITSN1, MPLKIP, JOSD2, APOA5, ESPL1, H3-3B, CDK11A, ANKS1A, GBA2, RHOF, SLC6A6, MRPL34, NIPAL1, P4HTM, MECR, MIR345, ABCA9, OR51B5, DQX1, LRSAM1, ELP1, DRC3, CRK, SLC66A1, CPA1,
NT5DC2, LINC02913, BCAR3, TIMM8B, B4GALT5, IFI27L1, IQGAP2, ALG10, KLF11, SORT1, SINHCAF, CCNT1, RPUSD1, CCL25, LOC100289561, TRIB1, BUB1B, CALB2, ELOVL7, FOXL2, EFCAB7, ETV6, MED7, CCDC97, METTL23,
PLEKHF1, COX8A, BORCS7-ASMT, NEIL3, BRICD5, FN1, SYMPK, C2orf69, RAD17, MIOX, CACNA1S, GPS1, LURAP1, FLOT1, SAMD11, PITPNM1, TOPORS, PUDP, IMMP2L, LOC374443, MACF1, DHRS11, AFF4, MIR4468, STARD3NL,
NDUFA10, SNORD65, NUP93, B3GNT4, MDM4, KANK2, C19orf33, MZT2A, DNAJC3, SPAG1, ACADL, C1GALT1, PHF11, RAB40B, MRPL58, BEND3, RNASEK-C17orf49, DNAAF8, ANLN, SYS1, EXOC1, FNTA, SCAF4, NAA60, TIMP1,
IL18RAP, SLC26A8, MAGEC2, TCEAL8, FTSJ1, SMPD4, COLGALT2, SNORD25, SNORD12C, SCLY, TMEM52, SLC9A1, MTIF2, GPHN, NMRAL1, SLC25A39, ELAC2, LINC00221, CCDC146, PPP1R21, MERTK, RAD51D, SRSF2, CPEB2, CAPNS1,
PURB, SPAG4, RNASEH1, LLGL1, SSPOP, PDZD11, HLA-A, PECR, PEX11G, SPATA24, RRP12, MEIS2, KLHL36, NDUFB3, RSPH3, TMEM87A, SYCP2L, PSMB6, MIA2, LIMD1, RRM2B, POLB, DDX6, CENPN, SURF2,
AVL9, METAP2, NOSIP, RHBDF1, MRPS35, TFEB, SDHD, PPM1D, MAN2A2, LSM14A, CDC42BPG, NHSL3, CUL1, CFAP221, DUSP18, RBM12, SCRN2, RHOB, CD160, PSMD14, BCRP2, HMGCR, GMFB, CREB3, EIF5B,
MED8, CLSTN3, MAMDC4, PFKFB4, TMEM63B, RAB11A, SNORD1B, SYK, HEMK1, LGALS12, GYPE, TNRC6C, GARRE1, LMBR1, ANKRD45, GTF2H3, AAMDC, FAM3C, PPP1R15A, MRPS26, RPLP2, ACTR1A, STYX, ST7, CIMAP1C,
GALNT5, PIP4K2A, ISY1-RAB43, TMEM138, IFFO1, EID2, SAXO6, SZT2, ATG9A, NOG, RILPL1, RHOD, MFN2, IQUB, COA6, UTP25, OR2L13, DNAJC12, CERCAM, CATSPER4, MKRN3, TM9SF2, CTSC, P2RX6, COXFA4L3,
LZTS2, IGF2BP1, CAGE1, FAM124B, AKR7A2, RFTN1, MAP2K6, NBPF15, HDAC5, FANCB, RAB3D, SNORD68, LRRC23, SLC39A13, RALA, IL15RA, PDCL3, CLTB, EMC8, C7orf25, FGF8, ALDH3A1, THAP11, FLJ44511, IVNS1ABP,
MGAT4B, CNRIP1, RPL21, MIR92A1, MRPL3, PUS7L, JMJD7-PLA2G4B, TMEM120A, RXRB, ASCC2, KAT14, STUB1, GTF3C3, RAB37, ABCB4, LSM14B, SLC4A2, MRPS30, FRRS1, SCYL3, THSD1P1, METAP1D, AFDN-DT, MAP2K4, SUMO3,
MRPL35, PQBP1, NDUFAF6, AURKB, TMEM9, RPP38-DT, CISD1, PIKFYVE, NOP10, PRKCD, LOC441204, CCDC102A, GORAB, SNORD88B, RFC3, DMXL1, SH2B2, CHKA, PSMB10, SH2D3A, APOM, D2HGDH, CEP250, GLCCI1, CAV1,
FLNA, RPS6KA5, SLC2A8, APOE, GMIP, TCF15, OBI1, HSPB9, NUP133, DEGS1, PPIP5K2, MTMR2, NLK, EFHD2, PARP16, MAJIN, SPEN-AS1, ADIRF, CLEC4C, SEMA4B, PTPN4, CST3, SLC1A5, PPAT, PARL,
OMA1, TNNT1, INPP5A, C8G, MAGIX, C1QC, RECQL5, EIF3G, SNORA9, LINC00052, BFSP1, PRRC2C, COMMD4, TMEM185B, MPHOSPH8, LOC148413, CD247, COLEC11, MAPKAPK2, MIR4781, H2AC16, TCIRG1, SNORD42A, FAM24B, DDR2,
MSH2, THAP6, ICA1, TP53TG1, MRPL17, SMIM15, MAMSTR, SLC38A8, CPT2, LOC100132215, KDM3B, FOXJ1, PHTF1, POLR1A, LOC729506, C1RL-AS1, KIF7, SLC12A6, PALMD, C1QBP, MORN2, GPR85, PARP2, OR52A1, TMEM177,
ERCC5, OLFML2B, CORO6, BET1, SH2D1B, ATP2A2, AURKA, DALRD3, MS4A1, JMJD7, LOC256880, GRIK4, GRPEL1, FDXR, CACUL1, ARFGAP1, SERF2, RFXAP, CILK1, MIR1208, CUTC, HMMR, JAG2, E2F5, INTS6L,
KREMEN1, PACSIN2, PAIP2B, DTL, CCDC106, SCCPDH, LUZP1, FGL2, AP1G2, CHPF, FLJ36000, MIR22, MIR26A2, MGC16275, SLC22A15, MUM1, AMER1, SMN1, LOC100507501, EHD3, PANX2, KCNE1, FUT4, RNF5P1, PSMD12,
MAML3, TBC1D20, CTNNBIP1, GAK, MIR3191, TMED2, STX18, COMMD5, OFD1, MIR3155B, RPP30, SOCS4, OTUD1, RBM8A, PEX7, CNOT1, FBXO10, DNAJC30, ITGAV, PRRC1, PPP2R2D, PRCD, SNORA48, DNASE1, TMT1A,
SF1, EXOSC9, NEK4, ISCA1, LCP2, DNM1L, DCP2, PIK3R2, MNDA, DR1, AGPAT4, CDK2AP2, MIR589, RDH14, NME1-NME2, PIP5KL1, FAF2, LMBRD2, CDK5R1, LOC728613, SDF2L1, GAA, CCDC57, COQ6, C16orf46,
MICAL3, HAGH, GTF2B, MRM3, ORMDL3, ATP6V0C, ALG2, ANKRD16, PLSCR2, PHKA1, PIH1D2, RAD54L2, TMEM248, ATOX1, RIBC1, IKBKE, GNA11, RRS1, PGBD4, BAD, ANTXR2, ALG14, CD44, ERO1A, ADRB2,
GATA2, ITCH, DAPK1, TMEM109, RNASEH2B, AHR, HLA-G, TMEM219, PNRC2, MIR124-3, RPL32P3, ASAP2, INVS, HEATR6, TNFRSF10B, RP9, TP53INP2, POLD2, PPM1L, DVL3, ANP32A, AK2, LLPH, KRT10-AS1, EMC6,
RAB7A, HDHD5, ARHGEF10, IRF2BPL, COMMD1, ADD1, ADAM8, RAE1, LOC100129917, CEP131, PPP5C, PAGR1, OR2A14, PHF12, HADHA, PHOSPHO1, SEC24B-AS1, ADD2, SARS2, SLC25A22, SLC25A53, ANKRD30BL, BCKDHB, NLN, DDAH1,
JDP2, FOSB, H3-4, TGIF1, MIR4732, CNIH2, BLOC1S6, KRI1, SLEAR, EIF4G2, MED9, ANKRD6, SNCG, SLC35A2, QKI, TMEM106C, NUDC, SYPL1, JPT1, ING3, LOC151174, GSTT2, HPD, DDX28, CCDC90B,
ALX4, ELK1, BTK, SNRPA1, RAB24, COQ5, NAXE, RFESD, ATIC, MIR143, CHEK1, RASL11B, DGUOK, FAM131C, SDHAF3, HHIP, PASK, PKN1, TMED10, RPL13A, LONRF2, RPL39L, PCLAF, PRDM15, GID8,
PMEPA1, NOXO1, DGCR8, ABRACL, METTL9, SGSM3, CCDC137, TMEM116, RHCG, KAT8, MAML1, ANKRD53, LCN2, TMEM51, C22orf39, ALKBH5, RPL24, RPS27A, GOLPH3L, FCRLA, DNAJC17, MIR425, DHX38, SNN, MIR193A,
TMEM51-AS1, HLF, PRKRA, HDDC2, ATN1, FBXO27, ALKBH1, INO80B, ATF6, FRAT1, COX7C, TRAPPC2, ATP2B4, TCTA, MAK16, BMP1, GFPT1, RTTN, ARHGAP4, ASF1B, HMGXB4, DHPS, BCL2L1, RAB22A, CENPF,
BBS9, GPR176, CDK7, CIAO3, PMVK, RAB12, MIR5047, RP1L1, PPP4R2, CD5, MRPS28, ST7-AS1, ANKRD33, HPCAL1, CDC73, ABHD5, CCDC102B, ATP8A1, TIPARP-AS1, FICD, KLF10, DIAPH3, CIRSR, CLCN7, TLCD1,
OXLD1, AGK, HSD11B1L, ARL5A, RTL6, MKLN1, MIR194-1, SGSM2, LRP6, FAM204A, NAA16, CD80, BACH1, BBC3, LBX2, RAB2B, H4C14, NUP210L, TPR, MIR663A, SELENBP1, CD52, NSG2, PDE8A, NCAPG,
SYAP1, PYGO2, ARSA, DNAH1, TBCEL, SCAMP2, POLQ, RRP7A, PALM, NAA15, KGD4, NUCLEOLIN, SNX1, E2F3, RBBP6, RBM15B, FSCN1, CFH, CDK6, PLAGL2, RNF32-DT, TMEM256, B3GAT3, PRDX3, SNORA64,
PLTP, RNF185, FLCN, C6orf47, DNAAF6, REL, PAMR1, EPM2A, DNAAF2, ASTE1, CHTF8, IKBKG, FIG4, PSMD7, SLC35F5, POLR1E, NCAPD2, ETF1, RCC1, MDH1B, NHLRC2, AP2S1, TCN2, ISG20, SNORA8,
THBD, FAHD1, HBQ1, RPS5, SSU72, MFSD11, ATAD3A, LINGO1, SYTL1, PSMG1, IL17RA, DSE, ETFRF1, SRSF7, NUP62CL, TEX2, APH1A, PABPN1, TENT4A, IP6K2, LINC01547, TNFRSF21, MAFK, ISG20L2, GLA,
ENO3, MIOS, ASIC4, NPRL2, CREB3L2, RTRAF, PDE12, MROH8, MAN2B1, CACYBP, PGRMC2, CCDC42, MYO6, POLDIP2, CEMIP2, RRAS2, HMX3, CEP43, RAD51B, TRAF6, NAPSA, SIL1, STK16, MIR4441, MIA-RAB4B,
MAPK15, PILRB, NPHP4, GPR137, TMEM161B, HACL1, ATP11C, IPO4, NUP43, HSBP1, LDLRAD3, BRAP, MAPK7, MIR25, NDUFAF7, RPS3, MIR1205, BST2, APAF1, NR1H3, TOR2A, EFNA1, PTPRCAP, MAN2A1, PARP6,
MPI, MAN1B1, MIR4659B, METAP1, MTG2, SEMA4C, PRKACA, EBNA1BP2, ARHGEF25, PITX1, SETD9, CCDC150, DACT3, MIR4695, MAGEA8, CBFB, NUBP1, JMJD8, ELF4, GGACT, MIR4280, SNORD1A, MCPH1, PHKB, PELO,
STK10, LOC100129361, RHOC, LOC100130691, CYBA, CKAP2, EP400P1, ITGB1BP1, CAB39, QRICH1, GRK4, RPRM, C5orf52, TACC1, SCRN3, TRAPPC1, SRP14, LY86, LTB, MINK1, ANAPC11, CR1L, SNORD6, JAK2, TCF20,
AMZ2P1, PDSS2, TRA2B, AGO3, SUPT5H, TCTN3, TMTC3, MON1A, HMGCL, HSF2BP, LRRC14, MNAT1, EN1, MSRA, LGALS1, PRRG2, RNF41, MEGF9, PPFIBP1, RNF207, DNAJB4, GID4, RLF, ECH1, POLE3,
SPOCK1, ARAP1, SLC39A11, PUSL1, KRT18, MIR4729, MINDY2, CARM1, ATP6V1C1, CDNF, DVL2, LINC00526, HSPH1, LOC644145, PSMA7, COPS9, RPL6, CFAP184, B3GNT8, SNORD50A, MIR4523, SPRYD4, TMED7, IFRD2, AHNAK,
PIK3C2A, FRG1, GEMIN4, ECE2, NT5C2, SLC39A3, TM2D1, PEX12, ASB3, H2AC11, CWF19L1, ING2, FUCA2, TRIM11, MTMR6, CNIH4, FDXACB1, NOC2L, ATP6V1G2, MAPK1IP1L, PPP2CB, BET1L, CERT1, SPRYD3, PRODH,
HPS4, GADD45G, LY6E, PCBP2, TOR3A, ATP10D, NFIC, MGRN1, APC, ALG5, PUF60, ELOB, STIM1, CAVIN1, DNAJC18, B3GNT2, NDUFS4, AGRN, SNORD18A, LYRM2, CDK14, GNPTG, MNMIP1, PRF1, MIGA2,
SLC23A1, TPT1, NUDT15, SLC38A10, RSPRY1, PADI3, MIR3187, ALDH7A1, CD40, DNAJB14, PEX6, E2F7, LEPROT, KIFAP3, CAPN7, ARID2, C8orf44, CMC2, DLG2, EIF2S1, CPEB3, KIDINS220, SIRAL2, SH3RF1, EPC2,
FASTKD1, CFAP276, EFHC2, MCUR1, EDARADD, POLR2A, RAF1, LPGAT1, FOCAD, IGF2BP3, EXO5, MIR199B, DNAJC24, MIR4749, SNAPC4, TMSB10, HAUS8, ASPNAT, DYNC1LI2, HACE1, EXOC3, FAM222B, POLR2L, DYNC1H1, VMA22,
CDADC1, BBS2, RBBP9, STX5, MIR451B, SCYL1, LOC100506023, NUS1, MCIDAS, LY6E-DT, GCSH, PSME4, HRC, ANKRD9, MYO7A, MRPL40, CCNQ, ATXN7L3, PRPF38B, QARS, PGAM1, ACTR6, IFNAR2, LOC100507564, IDH2,
HERPUD1, RELT, LCA5L, MIR3939, NUDT4, RABEPK, SDCCAG8, PIGW, LOC100507557, CNOT2, LOC63930, LINC01194, EPCIP-AS1, LAMB3, KAT2A, RNF144A, SERP1, CBY1, CAMKMT, PSME1, SNAR-G2, CASP8, CDCA8, MAPK3, MIR19B1,
C2orf68, SNORA1, LINC00115, FAM120A, PLAAT3, ENTPD6, CCDC142, SAP30, REM2, HDDC3, COMMD10, SNX21, EXOSC3, CRYAB, EMC7, MCL1, RHEB, LDHB, ELMOD2, CCP110, C11orf58, ATP8B2, AP5B1, SNX4, MTF2,
TJAP1, TMEM185A, NUDT12, LSS, MCF2L2, GBA1LP, LENG8, RIDA, REV3L, MIR4754, SPINDOC, HERC1, SRSF11, PHPT1, PTPRB, ERLIN2, CSNK1G2, THAP7-AS1, MIR4647, ATP8B3, TMEM273, OSBP, TGFBRAP1, SMAD7, TIGD2,
ARL6, LYSMD4, TMEM101, H2BC6, CPSF4, ASB8, CDK17, FSD1, NBN, SLC29A1, NUP37, SMUG1, DAB2, TMEM108, FGF9, TRAM1, RPS6KB1, PRDM4, IRGM, MIR638, ADGRG5, PRKRIP1, SNORA71C, NARS2, LRRC8E,
KIAA1328, BTN2A3P, HIPK1, TOX4, TMUB2, KRIT1, THNSL1, KMT5A, EFHC1, SMG5, EIF1AD, LMAN2, NICOL1, KCNH6, RHOV, AREL1, GDI1, MLXIPL, MCM6, CCRL2, ACBD3, STRAP, FAM215A, RPL26, CAAP1,
NCOA2, SURF6, SLC68A1, MIR658, CHRND, ME2, NEDD8, CAMK2N1, TOMM40, SCARB1, MOB1A, PTPN7, HSDL1, PALS1, DNAJC25, PARD6B, GPX8, MOSPD3, EMG1, SACM1L, TM9SF4, IKZF3, DPY19L3, PPAN-P2RY11, ORC5,
MBOAT2, HAGHL, FMN2, ASRGL1, SH2D2A, CLEC16A, SNORD95, DNAJC1, CEP95, DDX46, COPS6, LYPLA1, RNF149, ATP5MF-PTCD1, MICU1, ALG11, DTD2, HNRNPF, ACP5, NUP42, PRDX5, AKIRIN2, RNF181, STOM, ARID4A,
NDUFS7, TADA3, TOP1, ILKAP, PPP1R26, COXFA4L2, RFC2, GAREM1, GOLT1A, TIGAR, IFFO2, C9orf163, GRB2, LCMT1, LIG4, LDLRAP1, CLK4, PCNX4, MROH6, KIF9, CARS1, MAPK8IP1, NGB, MRPL20, MSRB1,
FBXL6, NPC2, TP53I3, OS9, R3HDM1, FGF11, MIR3155A, ALOX12, LRRC61, IFI30, SEL1L3, RAB28, ALKBH2, SNORD28, PLCB2, MRPS17, C9orf78, CCDC85C, SNORA6, SLC50A1, FOXM1, NCOR2, TBC1D21, GPR157, LDAH,
ENO1, IFI35, DPP3, RBM28, SFMBT2, PI4KB, TSLIG3A, MIR3154, COA8, DIABLO, ART4, SLC22A20P, TM2D2, IPO11, EFR3A, RUNDC1, APOLD1, KRT19, ISOC1, RMND1, SPATA33, RNF14, TMOD1, ZNF473CR, DND1,
NIN, GDE1, RTN3, ABI1, BAX, GLB1, PIGB, OGFOD3, MAPK14, COX14, MMAB, DPF3, MYH9, SCAND2P, MIR1224, GTPBP8, CPNE9, H2BC9, HMG20B, SKIDA1, NECAP1, GLIPR1L1, PC, TMEM234, DCAF11,
LENG9, FXYD5, SPRING1, SMAD3, SGSH, BBX, KMT2A, PHF2, ST6GALNAC1, ETS2, BLNK, STARD8, HBS1L, PEAK1, SET, NR4A1, RALGAPB, OSBPL2, ID1, RBFA, PPM1M, LSR, FHIT, LACTB, BTBD8,
KIF2A, MIR148B, HMGN1, B4GALNT4, LYST, FGF2, PSMD6, STARD3, SNORD46, GBE1, RABEP2, HSD17B10, OGT, ANTKMT, LCN8, SH3BP5, MIR106B, TMEM184A, SNORA78, SLC19A1, STRADA, CD99L2, TMEM198B, DBI, TESC,
CREB1, LOC646626, KCTD13, ZNG1C, TMEM95, NCF4, OSBPL6, BCL2L13, GDF9, CD82, THAP1, HSPE1-MOB4, HNRNPK, C5orf22, ARHGAP10, KLRC4-KLRK1, CCDC62, PELP1, EVA1B, MAP4K3, SLMAP, TAF2, KIAA1143, ABCC10, CAMK2G,
KATNIP, RNF141, MZT2B, RPP21, TIGD5, NRDE2, RPPH1, HTRA2, EOGT, BOD1L1, CNP, TAFAZZIN, ARL4C, ESRRA, KCTD7, H4C8, NDUFAF1, CAMKK1, TECPR2, RBPMS, CELSR3, PLSCR1, TMEM161A, ABHD18, ATG4D,
MLLT10, DNAJB2, CHURC1, PRTFDC1, TMEM169, ELOVL1, DNAJB6, GPN3, STMN1, POU3F2, SNORD83B, GABBR1, CNEP1R1, TNFAIP1, FOXP4, MRPL1, SLC75A1, SNORD77, MTHFD1, ITGB5, TRAFD1, PSMG3, ABHD17C, NR3C2, ATP6V0E2,
CSNK1A1, ETHE1, P2RY10, SMARCAD1, CBX4, POU2F2, NDRG2, TEDC1, CEBPB, EIF3J, PPP2R3C, VPS26C, PDE5A, SLC35A1, TBC1D31, NUDCD3, CD24, FCHO1, IKZF4, ANP32B, HMOX1, ENTR1, AP3B1, C14orf39, MAEA,
EXOC5, MTRFR, MRPL2, RAD52, ABTB3, LDHAL6B, MINDY3, OTUD4, AP3D1, SLC4A1, RSU1, LMAN1, GINS4, SRC, TMEM165, ACAP3, CORO7-PAM16, GCLM, EHD4, RASSF4, BPTF, DNAJC16, DLG1, FLJ13224, PFN4,
ANKRD46, EEA1, MON2, TCEA1, SMPD2, TAF9, MCM7, CLK1, TMEM106B, PNP, KLHL40, PXMP2, CBX3P2, TMEM65, GIT2, CIAPIN1, MSMO1, SSBP2, ACYP2, CD47, NUDCD2, PAF1, DET1, LOC648691, PCED1B,
PIGQ, PLCL1, ARL5B, RNF151, KLC4, CYP4F3, SRRM3, LRRIQ3, DENND1A, MTRR, NKRF, CDC42EP4, IMPDH1, SERGEF, DPP9, REXO1, MTBP, MIR33B, MIR3650, ERLIN1, FAABTP, GNAQ, ENSA, ALPK1, TRAPPC6A,
SWSAP1, C11orf21, MIR423, MIR4740, TMEM42, NUP214, RRP9, BZW2, TMEM170A, AQP11, GP1BA, SNW1, MMGT1, PCBD1, KIF21B, FANCD2, SNORA17B, LOC100289511, NIBAN2, GATB, PCMTD1, NSMAF, RNF167, NUPR2, SLF1,
AMHR2, PRKX, AMPD2, SASS6, PPP2R5C, HRAS, GDPD5, NIFK, SIRT4, PPIL2, C19orf44, ACAD8, CLDN23, PARP9, MIR135B, RPS28, COPS5, FADS1, TEX9, TJP1, NSRP1, SPRR2D, EFR3B, MPV17, SLF2,
SCAI, ATG5, MIR659, EPHB3, GEMIN8, PPIG, PNISR, LOC100132356, GSTM4, LRRFIP2, SNU13, ANKHD1, CROT, PMPCB, POLR3G, SYF2, POMGNT2, CDC42BPB, CHSY1, IRF6, PPM1K, KRAS, LUZP6, STC2, ARHGAP12,
RPSA2, LOC440600, DRC8, INCENP, PIGS, SNORD36B, GSS, ARMH1, CACNB1, EIF4E3, CDV3, FKBP8, TNNI3, DAND5, LOC100129518, MYCBP2, RBM17, IFI16, C20orf144, HSP90AA1, TBC1D4, POU6F1, MTHFR, SRCAP, PYCARD,
SNX13, RDH11, BUD31, SIVA1, NUP35, IVD, FGF18, CENPS, PPP1R12A, AMZ1, HOOK2, SP4, C15orf61, MIR4766, BPNT1, FMR1, SNRNP25, SCARNA27, TCF12, NKIRAS1, EDEM1, CSDE1, ADCK2, PSMD2, C1QL4,
IGSF9, DGKH, EMC1, RPS21, EPB41, HEXIM2, TMX3, FLJ21408, IQGAP3, TEX47, DKC1, SYT7, CYB5R3, SENP1, SPTA1, FCHSD2, DMAC2L, TDRD3, SMCHD1, PAPSS1, AK4, TRAPPC14, P2RX3, RNF20, SHPK,
SNORA5C, NTRK1, CCNL2, NHLH1, GLTPD2, TNIP2, SSH2, PHYKPL, HARS1, APEH, LMNTD2, DNAJC15, S100A11, PSMG4, PKN2, RIPOR1, ARID3A, CLP1, SVIP, MIMS1, MIR639, MIR628, COX5A, ABO, KMT5B,
PURG, ATP6V0D1, FASTKD5, DNAAF3, DPH5, ITIH1, CENPQ, CCDC78, LINC00160, SLTM, TNRC6A, MRPL11, DPH3, SBF1, NUP160, LOC100131564, TMEM59, LGR6, SURF1, BOP1, BICDL3P, ALDH5A1, TMEM231, RRAGA, TIGD3,
ALKBH4, MRGBP, C11orf68, LMF2, CHMP1B, PDCD11, ATP5MF, TRIB2, CANX, MKNK2, MIR4453HG, NAA50, ATL1, RELB, SERPINI1, PABPC4, C10orf71, RNPC3, LMNB1, MTX2, MAFG-AS1, NDUFA6, ARRB2, KIF27, PCDH1,
CEP41, SUMF2, PTMA, UQCC4, COG8, TERC, MICAL1, CD93, MRTFA, PIK3CB, MILR1, MEX3A, ATAD3B, TENT4B, HMBS, TCF3, SLC25A38, NRIP3, SNORD2, TAPT1, SGO1, PKD2L2, OSBPL3, ARPC1A, BRD7,
H19, ANKRD50, CERS2, KDM8, KRABD3, PGAP2, SNORD87, RFX3, GMPR2, CSGALNACT2, CTBS, HSPA1L, SNX25, LONRF1, FAM90A1, NSMCE4A, RAC1, TIMCC, ANKRD24, CA13, CEP350, PPP1R14B, B3GALNT2, TRAPPC4, RRAGB,
CNOT11, CEP164, KCNQ4, RBM48, PTPN11, CCDC186, HEMGN, EXO1, ARL4A, TFG, POGLUT2, JADE3, TOP3A, PDS5A, ARPC3, TWNK, NCKAP1L, BIRC6, SLC17A9, SEC11A, FLJ37035, LOC100507377, SLC15A3, ARPC4, RNASEH2A,
SRD5A3, OVGP1, CARINH, FAM149B1, SDHAF1, KYAT3, TEKTIP1, B4GALT7, MCMBP, SEC24D, PGK1, SPATC1L, HFE, TBK1, PFDN1, MAGEB3, MPZL1, PSMD4, TMBIM1, MICU3, PSAT1, ETV5, POLR2G, ANXA2, SRP68,
FAM133B, GAS6, ICAM5, PPP1R1B, DOK3, CLIC2, PROSER1, NCBP1, PEX1, SPRED1, RNF168, TIGD7, B2M, SPRTN, MIR24-2, GCDH, RAPH1, MGMT, LOC100379224, KMO, CDK8, CRLF3, KEAP1, SNRPA, MKI67,
MTPN, SRFBP1, CDCA5, NDUFA2, MED27, MYD88, THRAP3, FRS2, BCL7C, SFTPA2, SCFD2, KLHL18, ARCN1, DIS3L2, IZUMO1, NDUFB11, MRGPRG-AS1, N4BP2L2, MED10, ORM2, TLN1, SLC22A11, MLEC, MICALL1, GSE1,
RPUSD3, MMUT, GMPPA, H2AC12, GLYR1, PRKAG1, IL40, ANKRD10, RBM41, TOMM22, DCUN1D5, TLE6, SEC61A1, CCDC85A, RBSN, MORF4L2, CCDC126, RECQL, CCDC121, N4BP2L1, METTL16, PTCD1, DAXX, TMEM167B, F2RL3,
EIF1AX, MPZL3, TRAPPC6B, MRM2, PDCD2L, ATP5PB, SNORD50B, CFAP43, PPID, MIAT, MED18, PATL1, SEC14L4, KIF13B, KAT6B, LIMK2, SARAF, RSPH1, STMP1, FAM43A, GBA1, RTF2, CDC42EP2, RAP2B, ASNS,
TEX22, TNRC6B, FLOT2, MAPK12, MRPL18, NT5C3A, VMA12, MRPL57, LMLN, TBC1D13, ABCC1, API5, KBTBD3, TMEM117, SELENOP, ODAD3, MIR3610, SRSF8, CDK2, KNSTRN, HIP1, LRRC47, ERFE, AFG2A, DDX3Y,
FLJ33534, TKT, DCK, POLRMT, PIGP, REV1, PIGX, ORMDL2, SLC4A1AP, FAM76B, SCAF8, COX6B1, MIR4515, LCLAT1, APOC4-APOC2, MIR3649, DNAJC2, NRG4, SLC5A11, MTERF2, TMOD2, PYCR1, LRIF1, FAS, HGH1,
KSR1, DHRS3, EFTUD2, C16orf54, MRPS21, EMID1, AKR1B15, SREK1IP1, NIF3L1, EEF1E1-BLOC1S5, SFPQ, PRDM11, CD79B, CLDN14, FAM91A1, PCNA, CPEB4, SPAST, CCDC77, TNFRSF9, SUGT1P1, MAD2L1BP, NHERF1, PABPC1L, BRD3,
SNORD59A, MYORG, INTS2, GTF2A2, WDCP, KIT, SEPTIN7, CSNK1G1, FBXO21, KDM3A, SGMS1, METTL1, LOC100287036, PPRC1, FBXO2, TP53INP1, CNPY3, HEATR5A, NDUFA5, DPYSL5, GLUL, PNKD, TMEM181, TRADD, DHX30,
SRGAP1, IL17C, AK8, HACD2, ALAD, METTL4, C3AR1, RXRA, SDK1, RWDD4, PIM2, MSH5, TACC3, LPCAT1, MIR497HG, ELOVL2, MARCHF5, MARK4, DPH6, NMI, ARRDC4, LZIC, MMACHC, SPTLC2, TMEM250,
COL23A1, CRAT, MMADHC, NOTCH1, SUPT7L, RPL9, NVL, PFKL, RCBTB2, DDX50, LOC100272217, PIGF, GPHRB, PREB, IL1RAP, STOX1, SELENOI, MRPS22, ADCK1, PAK6, PAN2, PAPOLG, FBXL19, ALDH9A1, CDC42SE1,
BIRC5, PHC3, PCGF5, UTP4, MIR99B, HPCA, AP2A2, CISH, KATNB1, ZBED8L, MIR1204, FAIM, LOC283332, CEP78, IRAK1, LAMP1, NDUFB9, ZFTRAF1, C8orf82, SRA1, CTIF, MARCKSL1, RPLP1, AASDH, TEPSIN,
TFE3, ATAD1, MS4A6A, PRKAA2, GTF2H1, TIPE2, ST6GALNAC6, PDPK1, MTCP1, DTX4, HTT-AS, SACK1D, GLTP, MIR223, MIR4674, MIR4453, MYH16, MRAS, DGLUCY, RPL13, AKIP1, PITPNA, RRP15, MIR196A1, GP1BB,
MIR210HG, SENP5, PDCD6, TMTC2, LNP1, DNM3, MYADM, ELL2, POP1, PLEKHM2, NIPA2, IGFBP6, SLC25A43, FHIP2B, EEF2K, MACIR, C1orf74, ARHGEF39, CHD4, DYSF, CCDC71, DDX25, PPP2R5E, CTSD, TMEM139,
UQCC5, PSMB5, STRN, ARL15, NEURL2, PCBD2, CEP44, BRIX1, LOC284632, KCNAB2, EBF1, LGALS9, INPP5E, MED24, RPGR, STRBP, STAG2, SLC8B1, HDAC1, CLUH, IFT46, PAN3-AS1, DNAH3, TBC1D22B, BATF
